# PREB (prolactin regulatory element binding)

Organism: Homo sapiens
Source: TFLink, small- and large-scale evidence

Targets (3):
- PRL (prolactin)
- CCL2 (C-C motif chemokine ligand 2)
- PBX1 (PBX homeobox 1)
